Organism: Homo sapiens
Source: Harmonizome dataset HPO Gene-Disease Associations
Set type: phenotype
Association: gene-phenotype associations by mapping disease genes to disease phenotypes
Measurement: association by data aggregation

Genes (23):
FLCN, MSH6, EPCAM, BAX, PTPN12, PTPRJ, MCC, APC, RAD54B, AKT1, AXIN2, TGFBR2, TP53, CTNNB1, FGFR3, PMS2, EP300, PDGFRL, NRAS, PIK3CA, MLH3, BUB1B, DCC

Set: hereditary nonpolyposis colorectal carcinoma
Link: http://compbio.charite.de/hpoweb/showterm?id=HP:0006716
